Relations of Homo sapiens ATP2B2 in MSigDB transcription factor motif sets, through Pathway Commons

ATP2B2 has its expression controlled by GATA1; KLF12; MYB; REST; SREBF1.